Organism: Homo sapiens
Source: Enrichr library Rummagene transcription factors
Set type: gene sets mined from supplementary tables of open-access papers
Resource: https://rummagene.com/

Genes (151):
VASH2, TUBA1A, HACD2, CD320, DPPA4, DGKD, NANOG, APOBEC3H, POU5F1B, USP28, HMGCR, PTPN21, FZD5, MBNL3, CPT1A, SLC7A8, ABHD6, PPP1R14A, RUNX1T1, AMOT, APOBEC3B, SERINC5, KLHL3, TSPAN14, NREP,
LAMA1, OTUD1, BTLA, PDGFRA, PRSS12, NCOA1, FGF4, FBP1, DPPA2, CARHSP1, RND2, DUSP4, GDF3, PRDM14, TNPO2, NID1, PARP1, CBR3, UPP1, ZYG11A, DNAJB6, PARD6B, TET2, SERPINB9, UNC5B,
MANEA, SAMHD1, MYCL, JARID2, MACROH2A1, PIM2, ETV4, PPP1R12B, MBOAT2, LDLRAP1, MRPS23, KAT7, MYOF, CADM1, NANOGP1, GTF3C1, UGP2, REST, APOBEC3F, LIM2, APOBEC3D, MCL1, PRUNE2, POU5F1, ANKRD45,
CDHR1, ATOSA, MT2A, KIF5A, LPGAT1, PYGL, HCAR1, PLSCR4, SOX17, PLA2G4F, CHD7, RGS10, CD200, SCGB3A2, CXCL12, LAMB1, IFITM2, TBL2, TMSB4X, B4GALT1, SLC16A10, ZMYND8, IFITM1, MAN1C1, CBFA2T2,
ATP8B2, SMAD5, AP2B1, GATA6, SAT1, AHNAK, RDX, IFITM3, SIAH1, GLIPR2, SOX2, RRAD, ANXA3, CAMKV, SDC4, ID2, PDCL, ETV1, SLC16A9, CREBL2, KLF17, LRP4, MYCLP1, MPZL1, PIK3R1,
MARCKS, SLC25A12, BCOR, ABHD12B, FOSL2, SLC6A6, ZIC3, UTF1, SGPP1, NODAL, NANOGP8, TBX3, FOXO1, SUSD2, TXN, APOBEC3G, MT1X, GLDC, PPFIBP2, S100A16, TENT5B, PGM2L1, DPPA5, CAPG, DLC1,
ITGAM

Gene set: PMC9213552-41467 2022 30858 MOESM6 ESM.xlsx-Hu-FGF4 And NANOG-List Of The Genes Correlated With Both FGF4 And NANOG Expression In ICMd Cells NANOG
Study: PMC9213552
